spermatogenic failure 76
Rattus norvegicus, Alliance of Genome Resources disease annotations

A spermatogenic failure characterized by oligoasthenoteratozoospermia that has material basis in homozygous mutation in the CCDC34 gene on chromosome 11p14.1.

Identifier: DOID:0070575
Synonyms: SPGF76
Parent terms: is a autosomal recessive disease; is a spermatogenic failure
Evidence codes: IEA electronic annotation

Associated genes (1):
- Ccdc34 (coiled-coil domain containing 34): implicated via orthology, IEA based on CCDC34 (Hsa)
